Relations of Homo sapiens TEAD1 in curated interaction databases, through Pathway Commons

TEAD1 interacts with A2M (IntAct) [PMID 32814053]; AMOT (DIP) [PMID 25751139]; AMOTL1 (DIP) [PMID 25751139]; AMOTL2 (DIP) [PMID 25751139]; ARID1A (IntAct/BioGRID) [PMID 35140242]; ARID1B (IntAct/BioGRID) [PMID 35140242]; ARID2 (IntAct/BioGRID) [PMID 35140242]; ARID3A (IntAct/BioGRID) [PMID 35140242]; ARID3B (IntAct/BioGRID) [PMID 35140242]; ARID4B (IntAct/BioGRID) [PMID 35140242]; ARID5B (IntAct/BioGRID) [PMID 35140242]; ARPC1B (BioGRID) [PMID 36380368]; ASXL2 (IntAct/BioGRID) [PMID 35140242]; ATXN1 (IntAct/BioGRID) [PMID 32814053, 35140242]; ATXN1L (IntAct/BioGRID) [PMID 35140242]; BCL7C (IntAct/BioGRID) [PMID 35140242]; BCOR (IntAct/BioGRID) [PMID 35140242]; BPTF (IntAct/BioGRID) [PMID 35140242]; BRD7 (IntAct/BioGRID) [PMID 35140242]; CALM1 (BioGRID) [PMID 33961781]; CALM2 (BioGRID) [PMID 33961781]; CALM3 (BioGRID) [PMID 33961781]; CBX2 (IntAct/BioGRID) [PMID 35140242]; CCDC85C (DIP) [PMID 25751139]; CHD3 (IntAct/BioGRID) [PMID 35140242].
TEAD1 interacts with CHD7 (IntAct/BioGRID) [PMID 35140242]; CIC (IntAct/BioGRID) [PMID 29844126, 35140242]; CIT (BioGRID) [PMID 31586073]; CREBBP (IntAct/BioGRID) [PMID 35140242]; CTCF (IntAct/BioGRID) [PMID 35140242]; CTSD (IntAct) [PMID 32814053]; CTTN (BioGRID) [PMID 35271311]; CUX1 (IntAct/BioGRID) [PMID 35140242]; DACH1 (IntAct/BioGRID) [PMID 35140242]; DNM2 (IntAct) [PMID 32814053]; DPF2 (IntAct/BioGRID) [PMID 35140242]; EHMT1 (IntAct/BioGRID) [PMID 35140242]; EHMT2 (IntAct/BioGRID) [PMID 35140242]; ELF2 (IntAct/BioGRID) [PMID 35140242]; ENO1 (IntAct/BioGRID) [PMID 23414517]; FBRSL1 (IntAct/BioGRID) [PMID 35140242]; FOSL1 (IntAct/DIP) [PMID 26258633]; FOXC1 (IntAct/BioGRID) [PMID 35140242]; FOXK2 (IntAct/BioGRID) [PMID 26344197, 35140242]; FOXP1 (IntAct/BioGRID) [PMID 35140242]; GCAT (IntAct/BioGRID) [PMID 21988832]; GRN (IntAct) [PMID 32814053]; GSE1 (IntAct/BioGRID) [PMID 35140242]; H1-3 (BioGRID) [PMID 33961781]; H3-3A (BioGRID) [PMID 36089195].
TEAD1 interacts with H3-3B (BioGRID) [PMID 36089195]; H3C1 (BioGRID) [PMID 36089195]; H3C10 (BioGRID) [PMID 36089195]; H3C11 (BioGRID) [PMID 36089195]; H3C12 (BioGRID) [PMID 36089195]; H3C2 (BioGRID) [PMID 36089195]; H3C3 (BioGRID) [PMID 36089195]; H3C4 (BioGRID) [PMID 36089195]; H3C6 (BioGRID) [PMID 36089195]; H3C7 (BioGRID) [PMID 36089195]; H3C8 (BioGRID) [PMID 36089195]; H4C1 (BioGRID) [PMID 30804502]; H4C11 (BioGRID) [PMID 30804502]; H4C12 (BioGRID) [PMID 30804502]; H4C13 (BioGRID) [PMID 30804502]; H4C14 (BioGRID) [PMID 30804502]; H4C15 (BioGRID) [PMID 30804502]; H4C16 (BioGRID) [PMID 30804502]; H4C2 (BioGRID) [PMID 30804502]; H4C3 (BioGRID) [PMID 30804502]; H4C4 (BioGRID) [PMID 30804502]; H4C5 (BioGRID) [PMID 30804502]; H4C6 (BioGRID) [PMID 30804502]; H4C8 (BioGRID) [PMID 30804502]; H4C9 (BioGRID) [PMID 30804502].
TEAD1 interacts with HIVEP1 (IntAct/BioGRID) [PMID 35140242]; HLA-DMB (IntAct/BioGRID) [PMID 21988832]; HMG20A (IntAct/BioGRID) [PMID 35140242]; HOXA10 (IntAct/BioGRID) [PMID 35140242]; HOXB9 (IntAct/BioGRID) [PMID 35140242]; HSP90AA5P (BioGRID) [PMID 33961781]; HTT (IntAct) [PMID 32814053]; INSR (IntAct/BioGRID) [PMID 21988832]; IRF2BP1 (IntAct/BioGRID) [PMID 35140242]; IRF2BP2 (IntAct/BioGRID) [PMID 35140242]; JUN (IntAct/DIP/BioGRID) [PMID 26258633, 35140242]; JUND (IntAct/DIP) [PMID 26258633]; KAT6A (BioGRID) [PMID 35140242]; KDM2B (IntAct/BioGRID) [PMID 35140242]; KDM6A (IntAct/BioGRID) [PMID 35140242]; KIFC1 (IntAct/BioGRID) [PMID 35140242]; KMT2C (IntAct/BioGRID) [PMID 35140242]; KMT2D (IntAct/BioGRID) [PMID 35140242]; L3MBTL3 (IntAct/BioGRID) [PMID 35140242]; LATS1 (DIP) [PMID 25751139]; LATS2 (DIP) [PMID 25751139]; LMNA (IntAct/BioGRID) [PMID 29568061, 32344865]; MAX (BioGRID/HPRD) [PMID 9199327]; MAZ (IntAct/BioGRID) [PMID 35140242]; MEF2A (HPRD) [PMID 12061776].
TEAD1 interacts with MEF2B (HPRD) [PMID 12861002]; MEF2C (BioGRID/HPRD) [PMID 12061776, 12861002]; MEF2D (IntAct/BioGRID) [PMID 35140242]; MGA (IntAct/BioGRID) [PMID 35140242]; MIDEAS (IntAct/BioGRID) [PMID 35140242]; MORC2 (IntAct/BioGRID) [PMID 35140242]; MPDZ (BioGRID) [PMID 33961781]; MYH7 (HPRD) [PMID 8253797]; NCOA1 (BioGRID) [PMID 10934189]; NCOR2 (IntAct/BioGRID) [PMID 35140242]; NFIA (IntAct/BioGRID) [PMID 35140242]; NFIB (IntAct/BioGRID) [PMID 35140242]; NFIC (IntAct/BioGRID) [PMID 35140242]; NIPBL (IntAct/BioGRID) [PMID 35140242]; NKX2-1 (BioGRID) [PMID 28192407]; NR2C1 (IntAct/BioGRID) [PMID 35140242]; NUP35 (BioGRID) [PMID 32344865]; OPTN (IntAct) [PMID 32814053]; PAX5 (BioGRID) [PMID 35140242]; PAXIP1 (IntAct/BioGRID) [PMID 35140242]; PBRM1 (IntAct/BioGRID) [PMID 35140242]; PFKM (BioGRID) [PMID 25796446]; PHF10 (IntAct/BioGRID) [PMID 35140242]; PIAS2 (IntAct/BioGRID) [PMID 35140242]; PINK1 (IntAct) [PMID 32814053].
TEAD1 interacts with POU2F1 (IntAct) [PMID 8423815]; PPP1CA (DIP) [PMID 25751139]; PRKAA1 (DIP) [PMID 25751139]; PRKAG1 (DIP) [PMID 25751139]; PRR12 (IntAct/BioGRID) [PMID 35140242]; PTPN14 (DIP) [PMID 25751139]; RAD51 (IntAct/BioGRID) [PMID 26186194, 28514442, 33961781]; RBBP5 (BioGRID) [PMID 37689310]; RCOR3 (IntAct/BioGRID) [PMID 35140242]; RING1 (IntAct/BioGRID) [PMID 35140242]; RLF (IntAct/BioGRID) [PMID 35140242]; RNF11 (IntAct) [PMID 32814053]; RNF2 (IntAct/BioGRID) [PMID 35140242]; RREB1 (IntAct/BioGRID) [PMID 35140242]; RYBP (IntAct) [PMID 34316702]; S100A2 (BioGRID) [PMID 33961781]; SALL1 (IntAct/BioGRID) [PMID 35140242]; SATB1 (IntAct/BioGRID) [PMID 35140242]; SATB2 (IntAct/BioGRID) [PMID 35140242]; SKI (BioGRID) [PMID 25670202]; SKP2 (BioGRID) [PMID 29891922]; SMARCA2 (IntAct/BioGRID) [PMID 35140242]; SMARCD1 (IntAct/BioGRID) [PMID 35140242]; SMARCD2 (IntAct/BioGRID) [PMID 35140242]; SMARCD3 (IntAct/BioGRID) [PMID 35140242].
TEAD1 interacts with SMC1A (IntAct/BioGRID) [PMID 35140242]; SMC3 (IntAct/BioGRID) [PMID 35140242]; SMCHD1 (IntAct/BioGRID) [PMID 35140242]; SNCA (IntAct) [PMID 32814053]; SOX2 (IntAct/BioGRID) [PMID 21532573, 35140242]; SRF (BioGRID/HPRD) [PMID 11136726, 12061776]; SSBP1 (IntAct/BioGRID) [PMID 35140242]; SSBP2 (IntAct/BioGRID) [PMID 35140242]; SSBP3 (IntAct/BioGRID) [PMID 35140242]; TAFAZZIN (BioGRID) [PMID 35637948]; TBCC (BioGRID) [PMID 33961781]; TBL1X (IntAct/BioGRID) [PMID 35140242]; TBP (IntAct/HPRD) [PMID 8423815]; TCF7L2 (IntAct/BioGRID) [PMID 35140242]; TEAD2 (IntAct/DIP/BioGRID) [PMID 25751139, 28514442, 33961781]; TEAD3 (DIP) [PMID 25751139]; TEAD4 (IntAct/BioGRID) [PMID 26186194, 28514442, 33961781]; TFAP4 (IntAct/BioGRID) [PMID 35140242]; TFDP1 (IntAct/BioGRID) [PMID 35140242]; TLE1 (IntAct/BioGRID) [PMID 35140242]; TLE3 (IntAct/BioGRID) [PMID 35140242, 37689310]; TMOD2 (BioGRID) [PMID 33961781]; TP53BP2 (DIP) [PMID 25751139]; TPM4 (IntAct/BioGRID) [PMID 35140242]; TRIM25 (BioGRID) [PMID 29117863].
TEAD1 interacts with TRIM3 (IntAct/BioGRID) [PMID 32296183]; TRPS1 (IntAct/BioGRID) [PMID 35140242]; TSHZ3 (IntAct/BioGRID) [PMID 35140242]; UBTD1 (BioGRID) [PMID 24211586]; UIMC1 (IntAct/BioGRID) [PMID 35140242]; VGLL1 (BioGRID/HPRD) [PMID 10518497]; VGLL2 (HPRD) [PMID 12376544]; VGLL3 (IntAct/BioGRID) [PMID 32296183]; VGLL4 (IntAct/BioGRID/HPRD) [PMID 15140898, 26186194, 28514442, 33961781, 35140242]; WBP2 (DIP) [PMID 25751139]; WFS1 (IntAct) [PMID 32814053]; WIZ (IntAct/BioGRID) [PMID 35140242]; WWTR1 (IntAct/BioGRID) [PMID 25796446, 26186194, 28514442, 32296183, 33961781]; YAP1 (IntAct/DIP/BioGRID/HPRD) [PMID 11358867, 22863277, 24255178, 24581491, 24882516, 25751139 and 14 more]; YWHAE (DIP) [PMID 25751139]; YWHAH (DIP) [PMID 25751139]; YY1 (IntAct/BioGRID) [PMID 35140242]; ZBTB9 (IntAct/BioGRID) [PMID 35140242]; ZDHHC17 (IntAct/BioGRID) [PMID 24705354]; ZEB1 (IntAct/BioGRID) [PMID 35140242]; ZEB2 (IntAct/BioGRID) [PMID 35140242]; ZFHX3 (IntAct/BioGRID) [PMID 35140242]; ZFHX4 (IntAct/BioGRID) [PMID 35140242]; ZHX2 (IntAct/BioGRID) [PMID 35140242]; ZKSCAN4 (IntAct/BioGRID) [PMID 35140242].
TEAD1 interacts with ZNF148 (IntAct/BioGRID) [PMID 35140242]; ZNF217 (IntAct/BioGRID) [PMID 35140242]; ZNF281 (IntAct/BioGRID) [PMID 35140242]; ZNF462 (IntAct/BioGRID) [PMID 35140242]; ZNF516 (IntAct/BioGRID) [PMID 35140242]; ZNF536 (IntAct/BioGRID) [PMID 35140242]; ZNF608 (IntAct/BioGRID) [PMID 35140242]; ZNF609 (IntAct/BioGRID) [PMID 35140242]; ZNF644 (IntAct/BioGRID) [PMID 35140242]; ZNF66 (IntAct/BioGRID) [PMID 35140242]; ZNF703 (IntAct/BioGRID) [PMID 35140242]; ZRANB1 (BioGRID) [PMID 35944360]; ZSCAN21 (IntAct/BioGRID) [PMID 35140242].
TEAD1 is in a complex with YAP1 (IntAct) [PMID 14681455].